Gene list: Increased Coping Response MP:0003063
Species: Mus musculus
Database: Enrichr library MGI Mammalian Phenotype Level 4 2024
Set type: genes associated with a phenotype
Resource: http://www.informatics.jax.org/

Genes (33):
- Adgrb2 (adhesion G protein-coupled receptor B2)
- Adra2c (adrenergic receptor, alpha 2c)
- Arhgef10 (Rho guanine nucleotide exchange factor 10)
- Cer1 (cerberus 1, DAN family BMP antagonist)
- Chst3 (carbohydrate sulfotransferase 3)
- Dgkh (diacylglycerol kinase, eta)
- Dntt (deoxynucleotidyltransferase, terminal)
- Fgf13 (fibroblast growth factor 13)
- Gad2 (glutamic acid decarboxylase 2)
- Gnpat (glyceronephosphate O-acyltransferase)
- Grin2b (glutamate receptor, ionotropic, NMDA2B (epsilon 2))
- Hdac4 (histone deacetylase 4)
- Htr2c (5-hydroxytryptamine (serotonin) receptor 2C)
- Lmtk3 (lemur tyrosine kinase 3)
- Ncald (neurocalcin delta)
- Nos1 (nitric oxide synthase 1, neuronal)
- Oprm1 (opioid receptor, mu 1)
- P2rx7 (purinergic receptor P2X, ligand-gated ion channel, 7)
- Pcdh17 (protocadherin 17)
- Pde1b (phosphodiesterase 1B, Ca2+-calmodulin dependent)
- Phf8 (PHD finger protein 8)
- Pitx3 (paired-like homeodomain transcription factor 3)
- Ppp1r9b (protein phosphatase 1, regulatory subunit 9B)
- Rnf180 (ring finger protein 180)
- Slc12a6 (solute carrier family 12, member 6)
- Slitrk2 (SLIT and NTRK-like family, member 2)
- St3gal4 (ST3 beta-galactoside alpha-2,3-sialyltransferase 4)
- Tac1 (tachykinin 1)
- Tafa2 (TAFA chemokine like family member 2)
- Uchl1 (ubiquitin carboxy-terminal hydrolase L1)
- Wfs1 (wolframin ER transmembrane glycoprotein)
- Zfp521 (zinc finger protein 521)
- Zzef1 (zinc finger, ZZ-type with EF hand domain 1)
